Regulatory T(Treg) cell, Intestine
Homo sapiens, CellMarker 2.0

Cell Ontology: CL:0000815
Papers: Vedolizumab is associated with changes in innate rather than adaptive immunity in patients with inflammatory bowel disease. Gut 2019 (PMID 29730603) | Deep Analysis of the Peripheral Immune System in IBD Reveals New Insight in Disease Subtyping and Response to Monotherapy or Combination Therapy. Cellular and molecular gastroenterology and hepatology 2021 (PMID 33813036) | Multiplexed single-cell analysis reveals prognostic and nonprognostic T cell types in human colorectal cancer. JCI insight 2022 (PMID 35192548)
Tissue: Intestine
Condition: normal

Marker genes (11):
- BATF (basic leucine zipper ATF-like transcription factor): experiment (PMID 35192548)
- CD27 (CD27 molecule): experiment (PMID 35192548)
- CD3: experiment (PMID 33813036)
- CTLA4 (cytotoxic T-lymphocyte associated protein 4): experiment (PMID 35192548)
- FOXP3 (forkhead box P3): experiment (PMID 35192548)
- HAVCR2 (hepatitis A virus cellular receptor 2): reported as TIM3; experiment (PMID 35192548)
- ICOS (inducible T cell costimulator): experiment (PMID 35192548)
- IL2RA (interleukin 2 receptor subunit alpha): reported as CD25; experiment (PMID 29730603, 33813036, 35192548)
- SELL (selectin L): reported as CD62L; experiment (PMID 35192548)
- TIGIT (T cell immunoreceptor with Ig and ITIM domains): experiment (PMID 35192548)
- TNFRSF4 (TNF receptor superfamily member 4): reported as OX40; experiment (PMID 35192548)
